Set: head and neck cancer
Species: Homo sapiens
Database: Harmonizome dataset GAD Gene-Disease Associations
Description: An organ system cancer that arises in the head or neck region. This region includes the nasal cavity, sinuses, lips, mouth, salivary glands, throat, or larynx. (Human Disease Ontology, DOID_11934)
Set type: disease
Association: gene-disease associations curated from genetic association studies
Measurement: genetic association by data aggregation from genome-wide association and other genetic association studies

Genes (71):
CYP1A1, CYP2A6, MKI67, GSTT1, EPHX1, TNFRSF10B, ERCC1, SLC23A2, AXIN2, RAD51, IGF1R, UGT1A7, XRCC6, GSTM1, MGMT, MMP2, TNF, CHFR, MNAT1, VEGFA, ERCC2, CXCL12, CDKN1B, FGFR4, ABCB1,
ADH1C, BRCA2, SHMT1, CDKN1A, AR, MET, RNF2, NAT2, ALDH2, TP53, GSTP1, PRKDC, PROM1, NHEJ1, MRC2, TP73, GSTM4, CYP2E1, NAT1, MUTYH, RECQL4, CFTR, ADH1B, EGFR, CAT,
CDKN2A, GPX1, CYP2C8, TIMP2, CYP2C19, XPC, MMP1, MMP3, XRCC1, CYP2D6, XRCC5, TYMS, CCND1, CDK6, CCR5, KRAS, GSTM3, XRCC3, GLI2, RAD52, PDGFB
